Gene list: PMC4579349-supp 29.18.1915 Table S9.xlsx-DOWN GATA3 upperQ-Unnamed 0
Species: Homo sapiens
Database: Enrichr library Rummagene signatures
Study: PMC4579349
Set type: gene sets mined from supplementary tables of open-access papers
Resource: https://rummagene.com/

Labelled down (38):
- VPS25 (vacuolar protein sorting 25 homolog)
- PARL (presenilin associated rhomboid like)
- CLIC5 (CLIC family member 5)
- DNAJC1 (DnaJ heat shock protein family (Hsp40) member C1)
- CPSF6 (cleavage and polyadenylation specific factor 6)
- ERCC3 (ERCC excision repair 3, TFIIH core complex helicase subunit)
- CCDC125 (coiled-coil domain containing 125)
- RAB2B (RAB2B, member RAS oncogene family)
- TUBG1 (tubulin gamma 1)
- CSF3R (colony stimulating factor 3 receptor)
- CD34 (CD34 molecule)
- ALG11 (ALG11 alpha-1,2-mannosyltransferase)
- CSPP1 (centrosome and spindle pole associated protein 1)
- MYO9A (myosin IXA)
- SERTAD3 (SERTA domain containing 3)
- RDH12 (retinol dehydrogenase 12)
- UPP1 (uridine phosphorylase 1)
- ARHGAP10 (Rho GTPase activating protein 10)
- GMFG (glia maturation factor gamma)
- EGLN3 (egl-9 family hypoxia inducible factor 3)
- GNPTAB (N-acetylglucosamine-1-phosphate transferase subunits alpha and beta)
- MAP3K7 (mitogen-activated protein kinase kinase kinase 7)
- HOXA3 (homeobox A3)
- RALA (RAS like proto-oncogene A)
- SIRT3 (sirtuin 3)
- DENND1A (DENN domain containing 1A)
- KLHDC1 (kelch domain containing 1)
- PLXND1 (plexin D1)
- SNRK (SNF related kinase)
- CD38 (CD38 molecule)
- GALC (galactosylceramidase)
- TMEM135 (transmembrane protein 135)
- IQGAP2 (IQ motif containing GTPase activating protein 2)
- PRRG2 (proline rich and Gla domain 2)
- HOMER3 (homer scaffold protein 3)
- LRRC1 (leucine rich repeat containing 1)
- IRF1 (interferon regulatory factor 1)
- BAK1 (BCL2 antagonist/killer 1)
